# indirect flight muscle motor neuron

Organism: Drosophila melanogaster
Source: Alliance of Genome Resources curated wild-type expression

Motor neuron that innervates the indirect flight muscles.

Genes expressed here (1):
- cac (cacophony): (adult stage, protein expression) PMID:16537104

Further genes annotated to more specific terms (8):
- futsch (futsch)
- fru (fruitless)
- shot (short stop)
- unc-4 (unc-4)
- Toll-6 (Toll-6)
- VGlut (Vesicular glutamate transporter)
- shakB (shaking B)
- kay (kayak)

Identifier: FBbt:00004074
Synonyms: wing control muscle motoneuron
Parent terms: is a flight muscle motor neuron
Child terms with annotated genes: dorsal tp motor neuron (1); ventral tp motor neuron (1); mesothoracic tergotrochanter muscle motor neuron (2); ps1 motor neuron (1); flight power muscle motor neuron (5)
